isoprenoid metabolic process
Homo sapiens, Harmonizome dataset GO Biological Process Annotations 2025

The chemical reactions and pathways involving isoprenoid compounds, isoprene (2-methylbuta-1,3-diene) or compounds containing or derived from linked isoprene (3-methyl-2-butenylene) residues. (Gene Ontology, GO_0006720)

Link: http://amigo.geneontology.org/amigo/term/GO:0006720
Set type: biological process
Association: gene-biological process associations from curated gene annotations
Measurement: association by literature curation

Genes (10):
GGPS1 HMGCR IDI1 IDI2 MVD MVK PDSS1 PDSS2 PHYH PLPP6
